GO term: positive regulation of viral genome replication
Species: Mus musculus
Database: Gene Ontology annotations
Description: Any process that activates or increases the frequency, rate or extent of viral genome replication.
Identifier: GO:0045070
Synonyms: up regulation of viral genome replication; up-regulation of viral genome replication; upregulation of viral genome replication
Parent terms: is a regulation of viral genome replication; is a positive regulation of viral process
Regulates: positively regulates viral genome replication
Child terms with annotated genes: positive regulation of single stranded viral RNA replication via double stranded DNA intermediate (2)
Aspect: biological process
Evidence codes: IDA direct assay; IEA electronic annotation; IMP mutant phenotype; ISO sequence orthology; ISS sequence or structural similarity

Genes annotated directly (6):
- Adarb1 (adenosine deaminase, RNA-specific, B1): involved in, ISS; IEA; ISO
- Gbp7 (guanylate binding protein 7): involved in, ISS
- Notch1 (notch 1): involved in, IMP PMID:21191019
- Srpk2 (serine/arginine-rich protein specific kinase 2): involved in, ISS; ISO
- Tarbp2 (TARBP2, RISC loading complex RNA binding subunit): involved in, ISS; IEA; ISO
- Trim38 (tripartite motif-containing 38): acts upstream of or within, IDA PMID:22539786; IMP PMID:22539786

Genes annotated directly: involved in, ISO (7):
Ddx3x, Nr5a2, Ppia, Ppih, Rad23a, Stau1, Vapb

Genes annotated directly: involved in, IEA; ISO (12):
Hacd3, Fkbp6, Srpk1, Pde12, Pkn2, Ppid, Adar, Ddb1, Larp1, Ppie, Cnot7, Tmem39a

Further genes annotated to more specific terms (2):
- Top2a (topoisomerase (DNA) II alpha)
- Top2b (topoisomerase (DNA) II beta)
